Regulator: MAPK12 (mitogen-activated protein kinase 12)
Species: Homo sapiens
Database: RegNetwork

Targets (2):
CXCL1, CXCL8
